# protein refolding (GO:0042026)

Organism: Drosophila melanogaster
Source: FlyEnrichr library GO Biological Process GeneRIF Predicted zscore
Set type: genes predicted for the term from their co-expression with genes already linked to it

Genes (15):
bowl, dia, DnaJ-1, ec, Gli, Grip, Hsp26, Hsp70Bc, Magi, mth, Myd88, N, rols, T48, ttk
